# Methylmalonic acidemia with homocystinuria type cblF ORPHA:79284

Organism: Homo sapiens
Source: Enrichr library Orphanet Augmented 2021
Set type: genes associated with a disease
Resource: http://www.orphadata.org/

Genes (101):
- ABHD13 (abhydrolase domain containing 13)
- ABI1 (abl interactor 1)
- AFTPH (aftiphilin)
- ALOX5AP (arachidonate 5-lipoxygenase activating protein)
- ARL6IP5 (ARF like GTPase 6 interacting protein 5)
- ARLN (allregulin)
- ASAH1 (N-acylsphingosine amidohydrolase 1)
- ATOSA (atos homolog A)
- B2M (beta-2-microglobulin)
- C1orf162 (chromosome 1 open reading frame 162)
- C9orf72 (C9orf72-SMCR8 complex subunit)
- CCDC28A (coiled-coil domain containing 28A)
- CCNDBP1 (cyclin D1 binding protein 1)
- CCPG1 (cell cycle progression 1)
- CIRSR (corepressor of RBPJ and splicing regulator)
- CLK1 (CDC like kinase 1)
- CPQ (carboxypeptidase Q)
- CRBN (cereblon)
- CREBL2 (cAMP responsive element binding protein like 2)
- CREBRF (CREB3 regulatory factor)
- CTBS (chitobiase)
- CTSO (cathepsin O)
- CTSS (cathepsin S)
- DAZAP2 (DAZ associated protein 2)
- DHRS7 (dehydrogenase/reductase 7)
- DNAJB9 (DnaJ heat shock protein family (Hsp40) member B9)
- DRAM2 (DNA damage regulated autophagy modulator 2)
- ERP44 (endoplasmic reticulum protein 44)
- ETFRF1 (electron transfer flavoprotein regulatory factor 1)
- FBXL3 (F-box and leucine rich repeat protein 3)
- FBXL5 (F-box and leucine rich repeat protein 5)
- FBXO8 (F-box protein 8)
- FCGR3A (Fc gamma receptor IIIa)
- FGL2 (fibrinogen like 2)
- GABARAPL2 (GABA type A receptor associated protein like 2)
- GBP2 (guanylate binding protein 2)
- GIMAP4 (GTPase, IMAP family member 4)
- GIMAP7 (GTPase, IMAP family member 7)
- GPR34 (G protein-coupled receptor 34)
- GSAP (gamma-secretase activating protein)
- HBP1 (HMG-box transcription factor 1)
- HERPUD2 (HERPUD family member 2)
- IFNGR1 (interferon gamma receptor 1)
- ISCU (iron-sulfur cluster assembly enzyme)
- ITM2B (integral membrane protein 2B)
- KAT2B (lysine acetyltransferase 2B)
- KRCC1 (lysine rich coiled-coil 1)
- LAMTOR3 (late endosomal/lysosomal adaptor, MAPK and MTOR activator 3)
- LMBRD1 (LMBR1 domain containing 1)
- MPC1 (mitochondrial pyruvate carrier 1)
- MTM1 (myotubularin 1)
- N4BP2L1 (NEDD4 binding protein 2 like 1)
- NMRK1 (nicotinamide riboside kinase 1)
- OSTF1 (osteoclast stimulating factor 1)
- PCGF5 (polycomb group ring finger 5)
- PCMTD1 (protein-L-isoaspartate (D-aspartate) O-methyltransferase domain containing 1)
- PIK3IP1 (phosphoinositide-3-kinase interacting protein 1)
- PJA2 (praja ring finger ubiquitin ligase 2)
- PLAAT4 (phospholipase A and acyltransferase 4)
- PNPLA8 (patatin like domain 8, phospholipase A2)
- PNRC1 (proline rich nuclear receptor coactivator 1)
- PPP1R21 (protein phosphatase 1 regulatory subunit 21)
- RAB18 (RAB18, member RAS oncogene family)
- RAP1A (RAP1A, member of RAS oncogene family)
- RCBTB2 (RCC1 and BTB domain containing protein 2)
- RNASE6 (ribonuclease A family member 6)
- RNF13 (ring finger protein 13)
- RNF146 (ring finger protein 146)
- RNF19A (ring finger protein 19A, RBR E3 ubiquitin protein ligase)
- SARAF (store-operated calcium entry associated regulatory factor)
- SAT1 (spermidine/spermine N1-acetyltransferase 1)
- SCP2 (sterol carrier protein 2)
- SDCBP (syndecan binding protein)
- SERINC1 (serine incorporator 1)
- SH3GLB1 (SH3 domain containing GRB2 like, endophilin B1)
- SHOC2 (SHOC2 leucine rich repeat scaffold protein)
- SLC35A1 (solute carrier family 35 member A1)
- SLC40A1 (solute carrier family 40 member 1)
- SLC46A3 (solute carrier family 46 member 3)
- SLC9A9 (solute carrier family 9 member A9)
- STX12 (syntaxin 12)
- STX7 (syntaxin 7)
- STXBP3 (syntaxin binding protein 3)
- SUSD6 (sushi domain containing 6)
- TANK (TRAF family member associated NFKB activator)
- TLR1 (toll like receptor 1)
- TMBIM4 (transmembrane BAX inhibitor motif containing 4)
- TMEM167B (transmembrane protein 167B)
- TMEM176B (transmembrane protein 176B)
- TMEM50B (transmembrane protein 50B)
- TMEM59 (transmembrane protein 59)
- TMEM9B (TMEM9 domain family member B)
- TNFSF10 (TNF superfamily member 10)
- TYROBP (transmembrane immune signaling adaptor TYROBP)
- UBE2B (ubiquitin conjugating enzyme E2 B)
- UBL3 (ubiquitin like 3)
- VAMP4 (vesicle associated membrane protein 4)
- VNN2 (vanin 2)
- WASHC3 (WASH complex subunit 3)
- YPEL2 (yippee like 2)
- YPEL5 (yippee like 5)
